Organism: Bos taurus
Source: Gene Ontology annotations
Aspect: biological process
Evidence codes: IEA electronic annotation

Genes annotated directly (1):
- ENG (endoglin): involved in, IEA

GO term: central nervous system vasculogenesis
The differentiation of endothelial cells from progenitor cells during blood vessel development, and the de novo formation of blood vessels and tubes in the central nervous system. The capillary endothelial cells in the brain are specialized to form the blood-brain barrier.
Identifier: GO:0022009
Parent terms: is a vasculogenesis
